Organism: Mus musculus
Source: Gene Ontology annotations
Aspect: biological process
Evidence codes: ISO sequence orthology

Genes annotated directly (1):
- Cd300a (CD300A molecule): involved in, ISO

GO term: negative regulation of eosinophil activation
Any process that stops, prevents or reduces the frequency, rate or extent of eosinophil activation.
Identifier: GO:1902567
Synonyms: down regulation of eosinophil activation; down-regulation of eosinophil activation; downregulation of eosinophil activation
Parent terms: is a negative regulation of leukocyte activation; is a regulation of eosinophil activation
Regulates: negatively regulates eosinophil activation
